# protein post-translational transfer of dolichol-linked oligosaccharide

Organism: Macaca mulatta
Source: Gene Ontology annotations
Aspect: biological process
Evidence codes: IEA electronic annotation

A N-linked protein glycosylation process in which the preassembled dolichol-linked oligosaccharide precursor is transfered co-translationally to an asparagine residue within the motif Asn-X-Ser/Thr of the target protein. This is mediated by the OSTB complex.

Genes annotated directly (1):
- STT3B (STT3 oligosaccharyltransferase complex catalytic subunit B): involved in, IEA

Identifier: GO:0180057
Synonyms: protein N-linked glycosylation via asparagine, post-translational; protein N-linked glycosylation via asparagine, posttranslational; protein posttranslational transfer of dolichol-linked oligosaccharide
Parent terms: is a glycoprotein biosynthetic process; part of protein N-linked glycosylation
